# adenine nucleotide transmembrane transporter activity

Organism: Mus musculus
Source: Gene Ontology annotations
Aspect: molecular function
Evidence codes: IEA electronic annotation; ISO sequence orthology; ISS sequence or structural similarity

Enables the transfer of adenine nucleotides (AMP, ADP, and ATP) from one side of a membrane to the other.

Genes annotated directly (3):
- Slc25a24 (solute carrier family 25 (mitochondrial carrier, phosphate carrier), member 24): enables, ISS; IEA; ISO
- Slc25a5 (solute carrier family 25 (mitochondrial carrier, adenine nucleotide translocator), member 5): enables, IEA; ISO
- Slc25a23 (solute carrier family 25 (mitochondrial carrier; phosphate carrier), member 23): enables, ISS; IEA; ISO

Further genes annotated to more specific terms (18):
Slc19a1 Slc25a53 Slc25a47 Slc35b2 Slc25a4 Slc46a2 Slc25a51 Lrrc8a Slc17a9 Ank Slc35b3 Slc25a31 Slc25a41 Slc35b1 Slc25a17 Slc25a42 Panx1 Slc25a25

Identifier: GO:0000295
Parent terms: is a purine nucleotide transmembrane transporter activity
Child terms with annotated genes: ATP transmembrane transporter activity (13); ADP transmembrane transporter activity (10); 3'-phosphoadenosine 5'-phosphosulfate transmembrane transporter activity (2); NAD transmembrane transporter activity (4); AMP transmembrane transporter activity (2); cyclic-GMP-AMP transmembrane transporter activity (3)
